# GO0090136 epithelial cell cell adhesion

Organism: Homo sapiens
Source: miEAA, miRWalk GO mature

microRNAs (38):
hsa-miR-185-5p hsa-miR-615-3p hsa-miR-195-5p hsa-miR-29c-3p hsa-miR-29b-3p hsa-miR-331-3p hsa-miR-125b-5p hsa-miR-99b-5p hsa-miR-29a-3p hsa-miR-608 hsa-miR-320a-3p hsa-miR-93-3p hsa-miR-26b-5p hsa-miR-375-3p hsa-miR-130b-5p hsa-miR-18a-3p hsa-miR-484 hsa-miR-122-5p hsa-miR-137-3p hsa-miR-222-3p hsa-miR-559 hsa-miR-330-3p hsa-miR-216a-5p hsa-miR-10b-5p hsa-miR-224-5p
hsa-miR-18a-5p hsa-miR-335-5p hsa-miR-16-5p hsa-miR-34a-5p hsa-miR-124-3p hsa-miR-661 hsa-miR-324-3p hsa-miR-1-3p hsa-miR-320b hsa-miR-186-5p hsa-miR-196a-5p hsa-miR-106b-5p hsa-miR-92a-3p
